Disease: acute myeloid leukemia
Species: Danio rerio
Database: Alliance of Genome Resources disease annotations
Description: A myeloid leukemia that is characterized by the rapid growth of abnormal white blood cells that accumulate in the bone marrow and interfere with the production of normal blood cells.
Identifier: DOID:9119
Synonyms: acute myeloblastic leukaemia; acute myeloblastic leukemia; acute myeloblastic leukemias; Acute Myelocytic Leukemia; Acute Myelocytic Leukemias; acute myelogenous leukaemia
Parent terms: is a myeloid leukemia
Child terms with annotated genes: acute promyelocytic leukemia (23); childhood acute myeloid leukemia (2); acute erythroid leukemia (1); acute myelomonocytic leukemia (3); acute megakaryocytic leukemia (10); acute monocytic leukemia (1)
Evidence codes: IEA electronic annotation

Associated genes (172):
- picalma: implicated via orthology, IEA based on PICALM (Hsa)
- asxl1: implicated via orthology, IEA based on ASXL1 (Hsa); IEA based on Asxl1 (Mmu)
- srsf2a (serine and arginine rich splicing factor 2a): implicated via orthology, IEA based on SRSF2 (Hsa)
- cdkn2: marker via orthology, IEA based on CDKN2A (Hsa), CDKN2B (Hsa) | implicated via orthology, IEA based on CDKN2B (Hsa); IEA based on CDKN2A (Hsa), CDKN2B (Hsa)
- tfpi2 (tissue factor pathway inhibitor 2): implicated via orthology, IEA based on TFPI2 (Hsa)
- samhd1a (SAM domain and HD domain 1a): implicated via orthology, IEA based on SAMHD1 (Hsa)
- prpf8 (pre-mRNA processing factor 8): implicated via orthology, IEA based on PRP8 (Sce)
- etv6 (ETS variant transcription factor 6): implicated via orthology, IEA based on ETV6 (Hsa)
- dnmt3aa (DNA methyltransferase 3 alpha a): implicated via orthology, IEA based on DNMT3A (Hsa)
- gata2a: implicated via orthology, IEA based on GATA2 (Hsa) | marker via orthology, IEA based on GATA2 (Hsa)
- mdm2: marker via orthology, IEA based on MDM2 (Hsa)
- calr3a: marker via orthology, IEA based on CALR (Hsa)
- sod2: implicated via orthology, IEA based on SOD2 (Hsa) | marker via orthology, IEA based on SOD2 (Hsa)
- tert: marker via orthology, IEA based on TERT (Hsa) | implicated via orthology, IEA based on TERT (Hsa)
- zrsr2: implicated via orthology, IEA based on ZRSR2 (Hsa)
- dnmt3ba: marker via orthology, IEA based on DNMT3B (Hsa) | implicated via orthology, IEA based on DNMT3B (Hsa)
- kita (KIT proto-oncogene, receptor tyrosine kinase a): implicated via orthology, IEA based on KIT (Hsa)
- ercc2: implicated via orthology, IEA based on ERCC2 (Hsa)
- fermt2: marker via orthology, IEA based on FERMT2 (Hsa)
- gfi1aa: implicated via orthology, IEA based on GFI1 (Hsa)
- kitb: implicated via orthology, IEA based on KIT (Hsa)
- sh3gl1a: implicated via orthology, IEA based on SH3GL1 (Hsa)
- vegfab: implicated via orthology, IEA based on VEGFA (Hsa)
- abcg2a: marker via orthology, IEA based on ABCG2 (Hsa)
- si:ch211-114c12.5 (si:ch211-114c12.5): implicated via orthology, IEA based on MEFV (Hsa)
- nf1b: implicated via orthology, IEA based on NF1 (Hsa) | marker via orthology, IEA based on NF1 (Hsa)
- erbb3b: implicated via orthology, IEA based on ERBB3 (Hsa)
- fas: marker via orthology, IEA based on FAS (Hsa) | implicated via orthology, IEA based on FAS (Hsa)
- flt3 (fms related receptor tyrosine kinase 3): implicated via orthology, IEA based on FLT3 (Hsa); IEA based on FLT3 (Hsa), Flt3 (Mmu) | marker via orthology, IEA based on FLT3 (Hsa)
- fgfr1b: implicated via orthology, IEA based on FGFR1 (Hsa)
- nsd1a: implicated via orthology, IEA based on NSD1 (Hsa)
- gata1b: marker via orthology, IEA based on GATA1 (Hsa)
- cyp2y3: implicated via orthology, IEA based on CYP2B6 (Hsa)
- spi1b: implicated via orthology, IEA based on Spi1 (Mmu)
- bcl2a: implicated via orthology, IEA based on BCL2 (Hsa)
- zgc:103601: implicated via orthology, IEA based on NAT2 (Hsa)
- klf1: marker via orthology, IEA based on KLF1 (Hsa)
- cflara: marker via orthology, IEA based on CFLAR (Hsa)
- il10: marker via orthology, IEA based on IL10 (Hsa)
- hoxa9a: implicated via orthology, IEA based on HOXA9 (Hsa)
- cfhl2: implicated via orthology, IEA based on CFHR1 (Hsa)
- nqo1: implicated via orthology, IEA based on NQO1 (Hsa)
- fanca: implicated via orthology, IEA based on FANCA (Hsa)
- srsf4: marker via orthology, IEA based on SRSF4 (Hsa)
- fadd: marker via orthology, IEA based on FADD (Hsa)
- csf3b: implicated via orthology, IEA based on CSF3 (Hsa)
- bcl2b: implicated via orthology, IEA based on BCL2 (Hsa)
- chic2: implicated via orthology, IEA based on CHIC2 (Hsa)
- dlec1: implicated via orthology, IEA based on DLEC1 (Hsa)
- nup214: implicated via orthology, IEA based on NUP214 (Hsa)
- hoxa9b (homeobox A9b): implicated via orthology, IEA based on HOXA9 (Hsa)
- si:zfos-411a11.2: implicated via orthology, IEA based on CYP2B6 (Hsa)
- idh2: implicated via orthology, IEA based on IDH2 (Hsa)
- dnmt3bb.2: marker via orthology, IEA based on DNMT3B (Hsa) | implicated via orthology, IEA based on DNMT3B (Hsa)
- fancc: implicated via orthology, IEA based on FANCC (Hsa)
- si:dkey-30c15.12: implicated via orthology, IEA based on CDH1 (Hsa)
- jak2b (Janus kinase 2b): implicated via orthology, IEA based on JAK2 (Hsa)
- cd86: marker via orthology, IEA based on CD86 (Hsa)
- idh1: implicated via orthology, IEA based on IDH1 (Hsa)
- ccnd1: marker via orthology, IEA based on CCND1 (Hsa)
- ephx1: implicated via orthology, IEA based on EPHX1 (Hsa)
- gata2b: implicated via orthology, IEA based on GATA2 (Hsa) | marker via orthology, IEA based on GATA2 (Hsa)
- fgfr1a: implicated via orthology, IEA based on FGFR1 (Hsa)
- zgc:194990: implicated via orthology, IEA based on MEFV (Hsa)
- cebpa: implicated via orthology, IEA based on CEBPA (Hsa), Cebpa (Mmu)
- itgb3b: implicated via orthology, IEA based on ITGB3 (Hsa)
- socs1b: implicated via orthology, IEA based on SOCS1 (Hsa)
- si:rp71-1f1.5: implicated via orthology, IEA based on NAT2 (Hsa)
- gfi1b: marker via orthology, IEA based on GFI1B (Hsa)
- si:ch73-54f23.4: implicated via orthology, IEA based on MEFV (Hsa)
- mtrr: implicated via orthology, IEA based on MTRR (Hsa)
- ccl38.6: marker via orthology, IEA based on CCL2 (Hsa)
- itgav: implicated via orthology, IEA based on ITGAV (Hsa)
- mhc2dbb: implicated via orthology, IEA based on HLA-DQB1 (Hsa)
- itgb3a: implicated via orthology, IEA based on ITGB3 (Hsa)
- mhc2dcb: implicated via orthology, IEA based on HLA-DQB1 (Hsa)
- si:dkey-78a14.5: implicated via orthology, IEA based on NAT2 (Hsa)
- fermt3a: marker via orthology, IEA based on FERMT3 (Hsa)
- gstp1.2: implicated via orthology, IEA based on GSTP1 (Hsa)
- dnmt3bb.3: implicated via orthology, IEA based on DNMT3B (Hsa) | marker via orthology, IEA based on DNMT3B (Hsa)
- kras: implicated via orthology, IEA based on KRAS (Hsa)
- gpia: marker via orthology, IEA based on GPI (Hsa)
- mhc2d8.45b1: implicated via orthology, IEA based on HLA-DQB1 (Hsa)
- bcl2l1: marker via orthology, IEA based on BCL2L1 (Hsa)
- runx1: implicated via orthology, IEA based on RUNX1 (Hsa)
- ccna1: marker via orthology, IEA based on CCNA1 (Hsa)
- nras: implicated via orthology, IEA based on NRAS (Hsa)
- tet2: marker via orthology, IEA based on TET2 (Hsa) | implicated via orthology, IEA based on TET2 (Hsa), Tet2 (Mmu)
- gfi1ab: implicated via orthology, IEA based on GFI1 (Hsa)
- socs1a: implicated via orthology, IEA based on SOCS1 (Hsa)
- abcg2d: marker via orthology, IEA based on ABCG2 (Hsa)
- ezh2: implicated via orthology, IEA based on EZH2 (Hsa) | marker via orthology, IEA based on EZH2 (Hsa)
- mybl2b: implicated via orthology, IEA based on Mybl2 (Mmu)
- gstt1a: implicated via orthology, IEA based on GSTT1 (Hsa)
- ncoa2: implicated via orthology, IEA based on NCOA2 (Hsa)
- abl1: implicated via orthology, IEA based on ABL1 (Hsa)
- cfhl5: implicated via orthology, IEA based on CFHR1 (Hsa)
- anapc2: marker via orthology, IEA based on ANAPC2 (Hsa)
- csf3a: implicated via orthology, IEA based on CSF3 (Hsa)
- dnmt3ab: implicated via orthology, IEA based on DNMT3A (Hsa)
- spi1a: implicated via orthology, IEA based on Spi1 (Mmu)
- vegfaa: implicated via orthology, IEA based on VEGFA (Hsa)
- gstp1.1: implicated via orthology, IEA based on GSTP1 (Hsa)
- si:ch211-226m16.2: marker via orthology, IEA based on CHI3L1 (Hsa)
- f3a: marker via orthology, IEA based on F3 (Hsa)
- cyp1a: implicated via orthology, IEA based on CYP1A1 (Hsa)
- acsl6: implicated via orthology, IEA based on ACSL6 (Hsa)
- ercc1: implicated via orthology, IEA based on ERCC1 (Hsa)
- kat6a: implicated via orthology, IEA based on KAT6A (Hsa)
- erg: implicated via orthology, IEA based on ERG (Hsa)
- bcl2l10: implicated via orthology, IEA based on BCL2L10 (Hsa)
- kmt2a: implicated via orthology, IEA based on KMT2A (Hsa), Kmt2a (Mmu)
- brd7: implicated via orthology, IEA based on BRD7 (Hsa) | marker via orthology, IEA based on BRD7 (Hsa)
- cdkn1bb: implicated via orthology, IEA based on CDKN1B (Hsa)
- plcb1l: marker via orthology, IEA based on PLCB1 (Hsa)
- arid4a: implicated via orthology, IEA based on Arid4a (Mmu)
- sh3gl1b: implicated via orthology, IEA based on SH3GL1 (Hsa)
- dnmt3bb.1: marker via orthology, IEA based on DNMT3B (Hsa) | implicated via orthology, IEA based on DNMT3B (Hsa)
- ccl38.1: marker via orthology, IEA based on CCL2 (Hsa)
- gpib: marker via orthology, IEA based on GPI (Hsa)
- abcc3: marker via orthology, IEA based on ABCC3 (Hsa)
- calr (calreticulin): marker via orthology, IEA based on CALR (Hsa)
- bmi1b: implicated via orthology, IEA based on BMI1 (Hsa)
- fermt3b: marker via orthology, IEA based on FERMT3 (Hsa)
- sall4: implicated via orthology, IEA based on SALL4 (Hsa)
- mthfr: implicated via orthology, IEA based on MTHFR (Hsa)
- ephx5: implicated via orthology, IEA based on EPHX1 (Hsa)
- tyms: implicated via orthology, IEA based on TYMS (Hsa)
- cbl: implicated via orthology, IEA based on CBL (Hsa)
- erbb3a: implicated via orthology, IEA based on ERBB3 (Hsa)
- mhc2dab: implicated via orthology, IEA based on HLA-DQB1 (Hsa)
- bmi1a: implicated via orthology, IEA based on BMI1 (Hsa)
- csf3r (colony stimulating factor 3 receptor): implicated via orthology, IEA based on CSF3R (Hsa)
- cd28: implicated via orthology, IEA based on CTLA4 (Hsa)
- picalmb: implicated via orthology, IEA based on PICALM (Hsa)
- lpp: implicated via orthology, IEA based on LPP (Hsa)
- il6: implicated via orthology, IEA based on IL6 (Hsa) | marker via orthology, IEA based on IL6 (Hsa)
- zfp91: implicated via orthology, IEA based on Zfp91 (Rno)
- srsf2b: implicated via orthology, IEA based on SRSF2 (Hsa)
- cdh1: implicated via orthology, IEA based on CDH1 (Hsa)
- zgc:101040: implicated via orthology, IEA based on NAT2 (Hsa)
- si:dkey-78a14.4: implicated via orthology, IEA based on NAT2 (Hsa)
- gata1a (GATA binding protein 1a): marker via orthology, IEA based on GATA1 (Hsa)
- gsr: marker via orthology, IEA based on GSR (Hsa)
- cxcr4a: implicated via orthology, IEA based on CXCR4 (Hsa) | marker via orthology, IEA based on CXCR4 (Hsa)
- gpx1a: implicated via orthology, IEA based on GPX1 (Hsa)
- cdkn1ba: implicated via orthology, IEA based on CDKN1B (Hsa)
- gstt1b: implicated via orthology, IEA based on GSTT1 (Hsa)
- mllt10: implicated via orthology, IEA based on MLLT10 (Hsa)
- gpx1b: implicated via orthology, IEA based on GPX1 (Hsa)
- tp53: implicated via orthology, IEA based on TP53 (Hsa)
- plcb1: marker via orthology, IEA based on PLCB1 (Hsa)
- jak2a: implicated via orthology, IEA based on JAK2 (Hsa)
- crebbpb: implicated via orthology, IEA based on CREBBP (Hsa), Crebbp (Mmu)
- gstm.1: implicated via orthology, IEA based on GSTM1 (Hsa)
- dnmt1: marker via orthology, IEA based on DNMT1 (Hsa)
- npm1b: implicated via orthology, IEA based on NPM1 (Hsa); IEA based on NPM1 (Hsa), Npm1 (Mmu)
- crebbpa: implicated via orthology, IEA based on CREBBP (Hsa), Crebbp (Mmu)
- npm1a: implicated via orthology, IEA based on NPM1 (Hsa); IEA based on NPM1 (Hsa), Npm1 (Mmu)
- si:dkey-219e21.2: implicated via orthology, IEA based on MEFV (Hsa)
- mybl2a (MYB proto-oncogene like 2a): implicated via orthology, IEA based on Mybl2 (Mmu)
- tcn2: marker via orthology, IEA based on TCN2 (Hsa)
- f3b: marker via orthology, IEA based on F3 (Hsa)
- nsd1b: implicated via orthology, IEA based on NSD1 (Hsa)
- phf6: implicated via orthology, IEA based on PHF6 (Hsa)
- mhc2dgb: implicated via orthology, IEA based on HLA-DQB1 (Hsa)
- tfr2: marker via orthology, IEA based on TFR2 (Hsa)
- gstm.2: implicated via orthology, IEA based on GSTM1 (Hsa)
- hmox1a: marker via orthology, IEA based on Hmox1 (Rno)
- cxcr4b (C-X-C motif chemokine receptor 4b): implicated via orthology, IEA based on CXCR4 (Hsa) | marker via orthology, IEA based on CXCR4 (Hsa)
- nf1a: implicated via orthology, IEA based on NF1 (Hsa) | marker via orthology, IEA based on NF1 (Hsa)
- btg1: marker via orthology, IEA based on BTG1 (Hsa)

Further genes annotated to more specific terms (26):
zbtb16a, jak3, gmps, myca, meis3, meis2a, meis1a, kmt2e, rarab, mrtfaa, zbtb16b, plat, meis1b, pknox1.2, ncam1a, pknox2, mrtfab, ier2b, cbfb, sncb, mycb, ier2a, ncam1b, pknox1.1, raraa,
senp7b
